Organism: Mus musculus
Source: miEAA, miRWalk GO mature

microRNAs (2):
mmu-miR-181a-5p, mmu-miR-15a-5p

microRNA set: GO0000137 golgi cis cisterna
